# CEPVR

Organism: Caenorhabditis elegans
Source: WormBase anatomy annotations

Cephalic neurons, contain dopamine

Genes expressed here (48):
- ace-1 (Acetylcholinesterase 1): WBPaper00003620
- acr-16 (Acetylcholine receptor subunit alpha-type acr-16): uncertain, WBPaper00028761
- alr-1 (Homeobox ARX homolog alr-1): WBPaper00060123 | enriched, WBPaper00061340
- arrd-17 (Arrestin domain-containing protein 17): WBPaper00040739
- asic-1 (Degenerin-like protein asic-1): WBPaper00032385; WBPaper00064563
- atat-2 (Alpha-tubulin N-acetyltransferase 2): WBPaper00037771 | enriched, WBPaper00061340
- bas-1 (Aromatic-L-amino-acid decarboxylase): WBPaper00024422; WBPaper00060815 | enriched, WBPaper00061340
- cat-1 (Major facilitator superfamily (MFS) profile domain-containing protein): WBPaper00003348 | enriched, WBPaper00061340
- cat-2 (Biopterin-dependent aromatic amino acid hydroxylase family profile domain-containing protein;Tyrosine 3-monooxygenase): WBPaper00003844; WBPaper00006021 | enriched, WBPaper00061340
- cat-4 (GTP cyclohydrolase 1): WBPaper00046585
- ceh-40 (Homeobox protein ceh-40): WBPaper00042519
- ceh-43 (Homeobox domain-containing protein;Homeobox protein ceh-43): WBPaper00060123 | enriched, WBPaper00061340
- che-2 (WD_REPEATS_REGION domain-containing protein): WBPaper00003761 | enriched, WBPaper00061340
- cle-1 (Collagen alpha-1(XVIII) chain;Endostatin domain-containing protein;Fibronectin type-III domain-containing protein): WBPaper00004615
- dat-1 (Sodium-dependent dopamine transporter): WBPaper00004653; WBPaper00026637; WBPaper00031346; 4 more | enriched, WBPaper00061340
- dop-2 (Dopamine receptor 2): WBPaper00006021
- efhc-1 (DM10 domain-containing protein): WBPaper00049670; WBPaper00056339 | enriched, WBPaper00061340
- egl-43 (Zinc finger protein egl-43): WBPaper00003422 | enriched, WBPaper00061340
- exc-7 (RRM domain-containing protein): WBPaper00058767 | enriched, WBPaper00061340
- flp-22 (SPSAKWMRF-amide 3): WBPaper00024197
- hlh-13 (Helix-loop-helix protein 13): WBPaper00045920; WBPaper00045923 | enriched, WBPaper00061340
- lgc-41 (Ligand-Gated ion Channel): WBPaper00064696 | enriched, WBPaper00061340
- lgc-56 (Ligand-Gated ion Channel;Ligand-gated ion channel 50): enriched, WBPaper00061340 | uncertain, WBPaper00060815
- lin-41 (Protein lin-41): WBPaper00061922
- mapk-15 (Mitogen-activated protein kinase 15): WBPaper00051560; WBPaper00052965; WBPaper00053550 | enriched, WBPaper00061340
- mdl-1 (Mad-like protein 1): WBPaper00003190
- nhr-67 (Nuclear hormone receptor family member nhr-67): WBPaper00035106 | enriched, WBPaper00061340
- nid-1 (Nidogen): WBPaper00003979
- nphp-2 (ANK_REP_REGION domain-containing protein): WBPaper00046152 | enriched, WBPaper00061340
- octr-1 (G-protein coupled receptors family 1 profile domain-containing protein): WBPaper00031303
- osm-6 (Intraflagellar transport protein 52 C-terminal domain-containing protein): WBPaper00002980 | enriched, WBPaper00061340
- pnc-1 (nicotinamidase): WBPaper00045161 | enriched, WBPaper00061340
- ptc-3 (Protein patched homolog 3): WBPaper00037993
- qdpr-1 (Dihydropteridine reductase): WBPaper00046585
- sin-3 (Paired amphipathic helix protein sin-3): WBPaper00029394
- sng-1 (Synaptogyrin homolog 1): WBPaper00039786
- srab-12 (Serpentine Receptor, class AB (class A-like)): WBPaper00024667
- srr-7 (Gustatory receptor): uncertain, WBPaper00065100
- sulp-2 (STAS domain-containing protein): WBPaper00025075
- tba-9 (Tubulin alpha chain): WBPaper00036195 | enriched, WBPaper00061340
- tbb-4 (Tubulin beta-4 chain): WBPaper00036195 | enriched, WBPaper00061340
- trp-4 (Ion transport domain-containing protein): WBPaper00060815 | enriched, WBPaper00061340
- tsp-17 (Tetraspanin-17): WBPaper00046082
- ttll-11 (Tubulin polyglutamylase ttll-11): WBPaper00053343
- tyra-3 (G-protein coupled receptors family 1 profile domain-containing protein): WBPaper00031303; WBPaper00038234 | enriched, WBPaper00061340
- unc-47 (Vesicular GABA transporter): WBPaper00050266
- unc-9 (Innexin;Innexin unc-9): WBPaper00034741
- zfh-2 (Zinc Finger and Homeobox;Zinc finger homeobox protein 4;Zinc finger protein): WBPaper00060123 | enriched, WBPaper00061340

Genes expressed here: WBPaper00060815 (6):
acr-5, gpa-18, flp-12, acc-2, dop-3, arrd-4

Genes expressed here: WBPaper00060123 (15):
- ceh-100 (Homeobox domain-containing protein)
- ceh-21 (Homeobox protein ceh-21)
- ceh-30 (Homeobox protein ceh-30)
- ceh-38 (Homeobox protein ceh-38;One cut domain family member)
- ceh-39 (Homeobox protein ceh-39)
- ceh-41 (Homeobox domain-containing protein)
- ceh-44 (Homeobox protein cut-like ceh-44)
- ceh-48 (One cut domain family member)
- ceh-58 (Homeobox domain-containing protein)
- ceh-74 (Homeobox domain-containing protein)
- ceh-82 (Homeobox domain-containing protein)
- ceh-88 (Homeobox domain-containing protein)
- ceh-89 (Homeodomain-only protein)
- nsy-7 (Transcription factor nsy-7)
- vab-3 (Paired box protein 6 homolog)

Genes expressed here: enriched, WBPaper00061340 (273):
acc-3, acr-23, AH9.6, aqp-12, arl-13, arl-3, arrd-23, arrd-8, ast-1, B0222.15, bbs-1, bbs-2, bbs-4, bbs-5, bbs-8, bbs-9, bed-3, C02B10.3, C04A11.1, C05G5.5, C06C3.3, C06E2.1, C08F1.8, C08F8.15, C08G9.1,
C10A4.3, C14A11.5, C18D4.6, C27A2.8, C27D6.1, C31H5.5, C33A12.3, C33A12.4, C35D10.12, C35E7.7, C40H1.8, C43H6.6, C44B11.1, C44B11.6, C45G9.14, C47E8.11, C52A10.3, C54G6.2, cal-2, cal-7, casy-1, ccdc-149, ccep-290, ced-3, cfap-20,
cfh-1, che-11, che-12, che-13, che-3, cka-2, cla-1, clc-31, clc-6, clip-1, cls-1, cnnm-3, col-36, cyp-33C12, D2007.2, daf-10, daf-19, daf-25, del-2, del-3, DH11.5, dyf-1, dyf-11, dyf-13, dyf-18,
dyf-19, dyf-2, dyf-3, dyf-5, dyf-6, dylt-2, E02A10.3, egg-4, egl-21, ehs-1, exp-2, F01E11.3, F09E10.7, F10E7.9, F16B3.3, F16C3.3, F18A11.5, F25B3.2, F35D11.1, F36F2.8, F41E7.9, F44E5.4, F45E1.1, F47G4.5, F48E3.9,
F49C5.7, F49E12.8, F53A2.1, F53G12.4, F54E4.3, F55D12.1, F58H1.5, F58H7.1, F59B10.2, F59F3.6, F59G1.4, famh-161, fbxb-69, fkh-8, fmil-1, gasr-8, gcy-33, glb-20, glr-8, grd-12, H03A11.2, H10D18.5, H11E01.3, hil-7, his-35,
his-58, hot-2, hsp-16.2, hsp-16.41, hsp-16.48, hsp-90, hst-3.2, ift-139, ift-20, ift-74, ift-81, ifta-1, ifta-2, inpp-1, ins-6, inx-1, jbts-14, jkk-1, K01A2.10, K07C11.10, K07F5.8, K08F8.7, K10C2.2, K11H12.7, kcnl-2,
klp-13, lgc-20, lgc-30, lgc-33, lgc-47, lgc-53, lhpp-1, lntl-1, lron-3, M110.8, madd-4, madf-5, mct-4, mfb-1, mgl-1, mkk-4, mks-1, mks-2, mks-3, mks-5, mks-6, mksr-1, mksr-2, msi-1, nhr-15,
nhr-183, nlp-1, nlp-55, nlp-71, nlr-1, nphp-1, nphp-4, npr-12, nrx-1, nssp-30, nssp-38, nssp-60, nssp-79, osm-1, osm-12, osm-5, osta-1, pct-1, pitr-4, pll-1, prp-6, ptl-1, R01H2.7, R01H2.8, R05D7.3,
R07A4.2, R07E5.17, R10E12.2, R11G1.1, rab-28, ref-2, rfip-1, rgs-6, ric-4, rom-2, rpi-2, sad-1, set-11, shw-1, srh-277, sri-47, srx-45, sto-2, syd-1, T02E1.8, T02G5.3, T03G11.10, T08G11.3, T10B5.4, T14B4.8,
T19C3.3, T19D12.6, T23C6.4, talp-3, tbc-7, tbcb-1, tctn-1, tent-5, tmem-107, tmem-138, tmem-17, tmem-218, tmem-231, tpan-1, tppp-1, twk-3, twnk-1, ugt-50, unc-129, unc-41, unc-43, unc-75, W07G4.5, W10G6.6, wdr-31,
wdr-60, wwp-1, xbx-1, xbx-4, Y102A11A.9, Y17D7B.10, Y17G7B.22, Y38H6C.8, Y47G6A.32, Y53G8AM.4, Y67A10A.7, Y71H2AM.25, Y73F8A.5, Y97E10AL.1, ZC13.2, ZC132.11, zchc-1A, ZK682.7, ZK721.3, ZK757.2, ZK813.5, ZK867.2, znf-474

Identifier: WBbt:0004931
Parent terms: is a CEP; is a head neuron; is a embryonic cell; part of anterior ganglion (post); part of cephalic sensillum ventral right
